Organism: Homo sapiens
Source: Probes & Drugs

Targets (4):
- RXRB (retinoid X receptor beta): biochemical pActivity 6.75
- CYP26B1 (cytochrome P450 family 26 subfamily B member 1): cellular pActivity 4.9
- CYP26A1 (cytochrome P450 family 26 subfamily A member 1): cellular pActivity 5.11
- RXRA (retinoid X receptor alpha): biochemical pActivity 7.47

Compound: SR 11237
